Organism: Rattus norvegicus
Source: TransmiR v3, literature

Repressed microRNAs (2):
- rno-mir-34a: H9C2, ChIP; PMID 33502806
- rno-mir-29b-1: hippocampal tissue;microglia, ChIP; PMID 35172677

Transcription factor: Ezh2 (enhancer of zeste 2 polycomb repressive complex 2 subunit)
